Organism: Sus scrofa
Source: Gene Ontology annotations
Aspect: molecular function
Evidence codes: IBA biological aspect of ancestor; IEA electronic annotation

Genes annotated directly (1):
- KMT2C (lysine methyltransferase 2C): enables, IEA; IBA

Genes annotated directly: enables, IEA (6):
- SETD7 (SET domain containing 7, histone lysine methyltransferase)
- SETD1B (SET domain containing 1B, histone lysine methyltransferase)
- SETD4 (SET domain containing 4)
- KMT2B (lysine methyltransferase 2B)
- KMT2A (lysine methyltransferase 2A)
- SETD1A (SET domain containing 1A, histone lysine methyltransferase)

GO term: histone H3K4 monomethyltransferase activity
Catalysis of the reaction: L-lysyl4-[histone H3] + S-adenosyl-L-methionine = H+ + N6-methyl-L-lysyl4-[histone H3] + S-adenosyl-L-homocysteine. This reaction is the addition of a single methyl group to the unmethylated lysine residue at position 4 of histone H3, producing histone H3K4me.
Identifier: GO:0140945
Synonyms: histone H3K4 monomethylase activity; histone lysine N-monomethyltransferase activity (H3-K4 specific)
Parent terms: is a histone H3K4 methyltransferase activity
